Organism: Caenorhabditis elegans
Source: Gene Ontology annotations
Aspect: biological process
Evidence codes: IBA biological aspect of ancestor; IEA electronic annotation; IMP mutant phenotype

Genes annotated directly (8):
- elo-1: involved in, IMP PMID:11972048
- fat-1: involved in, IMP PMID:11972048; IBA; IEA
- fat-2: involved in, IMP PMID:11972048; IBA; IEA
- fat-3: involved in, IMP PMID:11972048; IEA
- fat-4: involved in, IMP PMID:11972048; IEA
- fat-5 (Delta(9)-fatty-acid desaturase fat-5): involved in, IBA
- fat-6 (Delta(9)-fatty-acid desaturase fat-6): involved in, IBA
- fat-7 (Delta(9)-fatty-acid desaturase fat-7): involved in, IBA

Further genes annotated to more specific terms (1):
- pges-2 (Prostaglandin E synthase 2)

GO term: unsaturated fatty acid biosynthetic process
The chemical reactions and pathways resulting in the formation of an unsaturated fatty acid, any fatty acid containing one or more double bonds between carbon atoms.
Identifier: GO:0006636
Synonyms: unsaturated fatty acid anabolism; unsaturated fatty acid biosynthesis; unsaturated fatty acid formation; unsaturated fatty acid synthesis
Parent terms: is a fatty acid biosynthetic process; is a unsaturated fatty acid metabolic process
Child terms with annotated genes: prostanoid biosynthetic process (1)
